Transcription factor: HDGFL3 (HDGF like 3) (part 1 of 2)
Species: Homo sapiens
Database: TFLink, small- and large-scale evidence

Targets (6542):
AAAS, AACS, AADAT, AANAT, AAR2, AARS1, AARSD1, ABCA2, ABCA3, ABCA5, ABCA7, ABCB10, ABCB6, ABCB8, ABCC1, ABCC10, ABCC3, ABCC6, ABCD1, ABCD3, ABCD4, ABCF1, ABCF2, ABCG4, ABHD1,
ABHD11, ABHD12, ABHD14B, ABHD16B, ABHD17A, ABHD17C, ABHD18, ABHD3, ABHD5, ABHD6, ABHD8, ABI2, ABI3, ABL2, ABLIM1, ABLIM2, ABR, ABRAXAS2, ABTB1, ABTB3, ACAA1, ACACA, ACACB, ACAD10, ACAD8,
ACAD9, ACADM, ACADVL, ACAP1, ACAP3, ACAT2, ACBD4, ACCS, ACD, ACE, ACER1, ACHE, ACIN1, ACKR2, ACLY, ACOT11, ACOT12, ACOT2, ACOT7, ACOT9, ACOX1, ACOX2, ACP1, ACP4, ACP6,
ACSBG1, ACSBG2, ACSF2, ACSF3, ACSL1, ACSL3, ACSL4, ACSS2, ACTB, ACTG1, ACTL10, ACTL6A, ACTMAP, ACTN1, ACTN2, ACTN3, ACTN4, ACTR10, ACTR3B, ACTR3C, ACTR5, ACTR8, ACVR1B, ACVR1C, ACVRL1,
ACY1, ACYP2, ADA2, ADAD2, ADAM11, ADAM12, ADAM15, ADAM32, ADAM8, ADAMTS1, ADAMTS10, ADAMTS13, ADAMTS17, ADAMTS18, ADAMTS19, ADAMTS7, ADAMTSL3, ADAMTSL4, ADAMTSL5, ADARB1, ADAT2, ADCK1, ADCK2, ADCY1, ADCY3,
ADCY4, ADCY5, ADCY6, ADCY7, ADCY9, ADD3, ADGRB2, ADGRD2, ADGRG6, ADGRL3, ADGRV1, ADH5, ADHFE1, ADI1, ADISSP, ADM2, ADNP, ADORA2A, ADORA2B, ADPGK, ADRA1D, ADRA2A, ADRA2B, ADRB1, ADRM1,
ADSL, ADSS1, AEBP1, AEBP2, AFAP1, AFAP1L1, AFDN, AFF2, AFG3L2, AFMID, AFTPH, AGAP3, AGBL5, AGK, AGL, AGO1, AGO2, AGO3, AGO4, AGPAT2, AGPAT3, AGRN, AGTPBP1, AHCY, AHCYL2,
AHDC1, AHI1, AHRR, AHSA2P, AIF1L, AIFM3, AIMP1, AIP, AIPL1, AIRE, AIRIM, AJM1, AJUBA, AK1, AK2, AK3, AK4, AK5, AKAP1, AKAP12, AKAP13, AKAP5, AKAP7, AKAP8, AKAP8L,
AKAP9, AKIRIN2, AKNA, AKNAD1, AKR1A1, AKR7A2, AKR7L, AKT1, AKT2, AKT3, AKTIP, ALAS1, ALDH18A1, ALDH1A3, ALDH1L1, ALDH1L2, ALDH2, ALDH3A1, ALDH3A2, ALDH3B1, ALDH4A1, ALDH5A1, ALDH7A1, ALDOA, ALG11,
ALG12, ALG2, ALG8, ALG9, ALK, ALKAL1, ALKBH5, ALKBH7, ALOX12, ALOX12B, ALOX15, ALOX15B, ALOX5AP, ALPL, ALS2CL, ALX1, ALX3, ALYREF, AMD1, AMDHD2, AMFR, AMH, AMIGO3, AMMECR1L, AMN,
AMOT, AMOTL2, AMPD2, AMZ2, ANAPC11, ANAPC16, ANAPC2, ANAPC4, ANAPC5, ANAPC7, ANGEL1, ANGPTL2, ANK1, ANKAR, ANKDD1A, ANKFY1, ANKHD1, ANKLE1, ANKLE2, ANKMY1, ANKRD10, ANKRD11, ANKRD13A, ANKRD13B, ANKRD13C,
ANKRD13D, ANKRD18B, ANKRD20A4P, ANKRD23, ANKRD27, ANKRD28, ANKRD29, ANKRD31, ANKRD39, ANKRD52, ANKRD54, ANKRD9, ANKS1A, ANKS3, ANKS6, ANLN, ANO1, ANO10, ANO4, ANO7, ANO8, ANP32A, ANP32E, ANPEP, ANTKMT,
ANXA4, ANXA6, ANXA8, AOPEP, AP1AR, AP1B1, AP1G1, AP1G2, AP1M1, AP2A1, AP2A2, AP2B1, AP2S1, AP3B2, AP3D1, AP3M2, AP3S1, AP3S2, AP4M1, AP4S1, AP5B1, AP5Z1, APBA1, APBA3, APC2,
APCDD1, APIP, APLP1, APLP2, APOBEC1, APOBEC3D, APOBR, APOE, APOL4, APOM, APP, APPBP2, APPL1, APRT, AQP5, AQP7, ARAP1, ARF1, ARF3, ARFGAP1, ARFGAP2, ARFGAP3, ARFGEF3, ARFRP1, ARHGAP1,
ARHGAP10, ARHGAP19, ARHGAP20, ARHGAP21, ARHGAP23, ARHGAP27, ARHGAP29, ARHGAP32, ARHGAP33, ARHGAP39, ARHGAP4, ARHGAP44, ARHGAP45, ARHGAP8, ARHGDIA, ARHGEF1, ARHGEF10L, ARHGEF11, ARHGEF16, ARHGEF17, ARHGEF2, ARHGEF25, ARHGEF28, ARHGEF3, ARHGEF33,
ARHGEF37, ARHGEF4, ARHGEF40, ARID1A, ARID1B, ARID2, ARID3A, ARID4B, ARID5A, ARIH2, ARL10, ARL11, ARL16, ARL2, ARL4C, ARL4D, ARL5B, ARL6IP4, ARL8B, ARL9, ARMC5, ARMC6, ARMC7, ARMC8, ARMC9,
ARMCX4, ARMH3, ARNT, ARPC1A, ARPC1B, ARPC2, ARPC3, ARPC4-TTLL3, ARPC5L, ARRB1, ARRB2, ARRDC1, ARSA, ARVCF, ARX, ASAH1, ASAP1, ASAP2, ASAP3, ASB1, ASB13, ASB18, ASB3, ASCC1, ASCC2,
ASCL5, ASF1B, ASH1L, ASH2L, ASIC1, ASIC3, ASL, ASMT, ASMTL, ASPA, ASPDH, ASPG, ASPHD1, ASPNAT, ASPSCR1, ASRGL1, ASS1, ASXL1, ASXL3, ATAD2, ATAD2B, ATAD3A, ATAD3B, ATE1, ATF1,
ATF3, ATF4, ATF5, ATF6B, ATG12, ATG13, ATG14, ATG16L1, ATG16L2, ATG2A, ATG4B, ATG7, ATG9A, ATG9B, ATIC, ATL1, ATM, ATMIN, ATN1, ATOH8, ATOSB, ATP10A, ATP11A, ATP11C, ATP12A,
ATP13A1, ATP13A2, ATP1A1, ATP1A3, ATP1B1, ATP2A1, ATP2A2, ATP2A3, ATP4A, ATP5F1B, ATP5F1D, ATP5IF1, ATP5MC1, ATP5MC2, ATP5ME, ATP5MF, ATP5MF-PTCD1, ATP5MJ, ATP5PD, ATP6AP1, ATP6V0A1, ATP6V0A2, ATP6V0B, ATP6V0C, ATP6V0E2,
ATP6V1A, ATP6V1B1, ATP6V1C2, ATP6V1E1, ATP6V1E2, ATP6V1F, ATP6V1H, ATP7B, ATP8A1, ATP8B2, ATP8B3, ATPAF1, ATRIP, ATRNL1, ATXN2, ATXN2L, ATXN7, ATXN7L2, ATXN7L3, AUNIP, AURKB, AUTS2, AVPR1B, AVPR2, AXDND1,
AXIN1, AXIN2, AXL, AZGP1, AZI2, AZIN1, AZIN2, B2M, B3GALNT1, B3GALNT2, B3GALT5, B3GNT2, B3GNT4, B4GALNT1, B4GALNT2, B4GALT6, B4GALT7, BACE2, BACH1, BAD, BAG1, BAG3, BAHCC1, BAHD1, BAIAP2,
BAIAP2L1, BAIAP2L2, BAIAP3, BANF1, BANF2, BANP, BAP1, BAP18, BARHL2, BATF2, BATF3, BAZ1A, BAZ2A, BBC3, BBOF1, BBS1, BBS2, BBS7, BBS9, BBX, BCAM, BCAN, BCAP29, BCAP31, BCAR1,
BCAR3, BCAS4, BCAT2, BCKDK, BCL10, BCL11A, BCL2L1, BCL2L12, BCL2L13, BCL2L14, BCL2L2, BCL3, BCL6B, BCL7B, BCL7C, BCL9, BCOR, BCORL1, BCR, BCS1L, BECN1, BEND3, BEND6, BEX3, BHLHE23,
BHLHE41, BICDL1, BICRA, BIN1, BIRC5, BIRC6, BLOC1S3, BLTP3B, BLVRB, BMAL2, BMI1, BMP2K, BMP6, BMP7, BMP8A, BMP8B, BMPER, BNIP1, BNIP3, BOC, BOD1, BOD1L1, BOLL, BOP1, BORA,
BORCS7, BORCS8, BPNT2, BPTF, BRAF, BRAT1, BRCA1, BRCC3, BRD1, BRD2, BRD3, BRD3OS, BRD4, BRD8, BRD9, BRF1, BRICD5, BRIP1, BRK1, BRME1, BRPF1, BRPF3, BRSK2, BRWD1, BSCL2,
BSDC1, BSG, BTAF1, BTBD19, BTBD2, BTBD7, BTF3, BTNL9, BTRC, BUB1, BUD23, BUD31, BZW1, C10orf143, C11orf24, C11orf68, C12orf57, C15orf40, C15orf61, C16orf86, C16orf89, C17orf107, C17orf113, C17orf58, C17orf67,
C17orf75, C17orf78, C19orf25, C19orf38, C19orf44, C19orf47, C19orf48P, C19orf67, C1D, C1orf115, C1orf122, C1orf141, C1orf146, C1orf159, C1orf162, C1orf167, C1orf21, C1orf216, C1orf35, C1orf50, C1orf56, C1QBP, C1QL1, C1QTNF1, C1QTNF12,
C2, C20orf144, C20orf204, C21orf58, C21orf91, C22orf39, C2CD2, C2CD3, C2orf72, C2orf92, C3, C3orf52, C3orf80, C5AR1, C5orf15, C5orf24, C6orf118, C6orf132, C6orf136, C6orf163, C6orf47, C8G, C8orf58, C8orf76, C9orf43,
C9orf78, CA10, CA11, CA4, CA5A, CA5B, CA7, CAB39, CABIN1, CABLES1, CABLES2, CABP1, CABP7, CABYR, CACFD1, CACHD1, CACNA1A, CACNA1B, CACNA1D, CACNA1E, CACNA1G, CACNB1, CACNB4, CACNG5, CACNG8,
CACTIN, CACUL1, CACYBP, CADPS2, CALCOCO2, CALHM1, CALHM2, CALHM6, CALM1, CALM2, CALM3, CALML4, CALR3, CALY, CAMK1, CAMK1D, CAMK2B, CAMK2G, CAMK2N1, CAMKK1, CAMKK2, CAMLG, CAMSAP2, CAMSAP3, CAMTA2,
CAND1, CAND2, CANT1, CANX, CAP2, CAPN1, CAPN10, CAPN12, CAPN14, CAPN15, CAPN2, CAPN8, CAPNS1, CAPRIN1, CAPS, CARD10, CARD11, CARD14, CARD8, CARD9, CARINH, CARM1, CARMIL1, CARMIL2, CARNMT1,
CARNS1, CARS1, CARS2, CASC3, CASKIN1, CASKIN2, CASP10, CASP2, CASP6, CASQ1, CAST, CASTOR1, CASTOR3P, CASZ1, CAT, CATSPERD, CATSPERE, CATSPERG, CATSPERH, CATSPERQ, CATSPERZ, CAVIN1, CBFA2T2, CBFA2T3, CBFB,
CBLB, CBLN3, CBR3, CBX1, CBX3, CBX4, CBX5, CBX6, CBX7, CBX8, CC2D1A, CC2D1B, CCDC102A, CCDC107, CCDC117, CCDC12, CCDC120, CCDC122, CCDC124, CCDC127, CCDC13, CCDC136, CCDC137, CCDC138, CCDC14,
CCDC148, CCDC152, CCDC154, CCDC157, CCDC159, CCDC160, CCDC163, CCDC17, CCDC170, CCDC18, CCDC180, CCDC183, CCDC186, CCDC187, CCDC188, CCDC28B, CCDC30, CCDC34, CCDC47, CCDC51, CCDC57, CCDC62, CCDC66, CCDC78, CCDC80,
CCDC85C, CCDC86, CCDC88B, CCDC88C, CCDC9, CCDC92, CCDC93, CCDC97, CCL26, CCM2L, CCNC, CCND1, CCND3, CCNE1, CCNF, CCNL2, CCNQ, CCNYL1, CCR10, CCSAP, CCT2, CCT3, CCT8, CD151, CD164,
CD19, CD200, CD22, CD248, CD276, CD2BP2, CD37, CD3D, CD3G, CD40, CD59, CD68, CD70, CD81, CD82, CD9, CDC123, CDC14A, CDC14B, CDC20, CDC25B, CDC27, CDC34, CDC37, CDC40,
CDC42BPA, CDC42BPB, CDC42BPG, CDC42EP1, CDC42EP4, CDC42SE1, CDC42SE2, CDC45, CDC6, CDC7, CDCA4, CDCA5, CDCA7, CDCA8, CDH24, CDH3, CDHR2, CDHR5, CDIP1, CDIPT, CDK10, CDK11A, CDK14, CDK16, CDK19,
CDK2AP1, CDK3, CDK4, CDK5, CDK5RAP2, CDK5RAP3, CDK6, CDK9, CDKL1, CDKL2, CDKN1C, CDKN2A, CDKN2B, CDKN2D, CDNF, CDPF1, CDS2, CDT1, CDYL2, CEBPB, CEBPG, CEBPZOS, CECR2, CELF1, CELF4,
CELSR1, CELSR2, CENATAC, CENPA, CENPK, CENPM, CENPS, CENPS-CORT, CENPT, CENPV, CENPX, CEP112, CEP131, CEP164, CEP170, CEP170B, CEP19, CEP250, CEP295NL, CEP350, CEP43, CEP57, CEP72, CEP78, CEP85,
CEP85L, CEP89, CEP95, CERCAM, CERK, CERS2, CERS4, CERS5, CES4A, CFAP119, CFAP184, CFAP251, CFAP276, CFAP298, CFAP410, CFAP46, CFAP74, CFAP99, CFL1, CFLAR, CGB7, CGN, CHAD, CHAF1A, CHAF1B,
CHCHD10, CHCT1, CHD1L, CHD2, CHD3, CHD4, CHD5, CHD6, CHD7, CHD8, CHD9, CHDH, CHEK1, CHEK2, CHERP, CHFR, CHGB, CHIC2, CHID1, CHIT1, CHKA, CHKB, CHLSN, CHML, CHMP3,
CHMP4A, CHMP5, CHMP6, CHN1, CHPF, CHPF2, CHRAC1, CHRD, CHRNA3, CHRNA4, CHRNA7, CHRNB1, CHRND, CHRNE, CHST10, CHST12, CHST15, CHST8, CHTF18, CHTF8, CHTOP, CHUK, CIAPIN1, CIB1, CIB2,
CIBAR1, CIC, CIDEB, CIDEC, CILP2, CIMAP1D, CIMIP2B, CIMIP7, CINP, CIRBP, CIT, CITED1, CIZ1, CKAP4, CKAP5, CKB, CKM, CKS1B, CLASP2, CLASRP, CLBA1, CLCC1, CLCN6, CLCN7, CLDN14,
CLDN15, CLDN23, CLDN7, CLEC17A, CLEC18B, CLEC3B, CLEC4C, CLEC4E, CLIC3, CLIC4, CLINT1, CLIP2, CLIP3, CLK1, CLK2, CLK3, CLN3, CLN5, CLN6, CLPB, CLPTM1, CLPTM1L, CLPX, CLSTN1, CLSTN3,
CLTB, CLTC, CLTCL1, CLUH, CLYBL, CMBL, CMC2, CMC4, CMSS1, CMTM3, CMTM7, CMTM8, CMTR1, CMYA5, CNDP2, CNGA4, CNIH3, CNKSR3, CNN1, CNN2, CNN3, CNNM2, CNNM4, CNOT10, CNOT11,
CNOT12, CNOT2, CNOT3, CNOT4, CNOT6, CNOT6L, CNOT8, CNOT9, CNP, CNPPD1, CNPY2, CNPY3, CNTD1, CNTFR, CNTN2, CNTNAP1, CNTNAP2, CNTRL, COA1, COA4, COBL, COG1, COG2, COG4, COG6,
COG7, COL16A1, COL17A1, COL18A1, COL1A1, COL2A1, COL4A3, COL4A4, COL5A1, COL6A2, COL7A1, COL8A2, COL9A2, COL9A3, COLEC12, COLGALT1, COLGALT2, COMMD4, COMMD7, COMP, COMT, COMTD1, COPA, COPB2, COPE,
COPG1, COPRS, COPS3, COPZ2, COQ5, COQ9, CORO1A, CORO1B, CORO1C, CORO2A, CORO2B, CORO7, CORO7-PAM16, CORT, COTL1, COX14, COX20, COX4I1, COX4I2, COX5A, COX6A1, COX7C, COX8A, CPAMD8, CPD,
CPE, CPEB1, CPEB3, CPLANE1, CPLX2, CPM, CPNE1, CPNE2, CPNE5, CPNE7, CPOX, CPQ, CPSF1, CPSF3, CPSF4, CPT1A, CPTP, CRABP1, CRABP2, CRACD, CRACDL, CRACR2B, CRB3, CRCP, CREB1,
CREB3L1, CREBBP, CREBRF, CREBZF, CREG2, CRELD1, CRELD2, CREM, CRHR1, CRIM1, CRIP1, CRIP2, CRIP3, CRIPAK, CRISPLD2, CRKL, CRLF1, CRLF3, CRLS1, CRMP1, CROCC, CRTAC1, CRTAP, CRTC1, CRTC2,
CRTC3, CRYBA2, CRYBG1, CRYBG2, CRYBG3, CRYGN, CRYZL1, CS, CSDE1, CSF1, CSK, CSMD2, CSNK1A1, CSNK1D, CSNK1E, CSNK1G2, CSPG5, CSRNP2, CSRP1, CST6, CSTB, CSTF2, CSTF3, CSTL1, CSTPP1,
CTBP1, CTBP2, CTC1, CTCFL, CTDNEP1, CTDP1, CTDSP1, CTDSP2, CTF1, CTH, CTHRC1, CTNNA1, CTNND1, CTNND2, CTNS, CTPS1, CTPS2, CTRB1, CTRL, CTSA, CTSD, CTSF, CTTN, CTU2, CUEDC1,
CUEDC2, CUL1, CUL3, CUL4A, CUL5, CUTC, CWF19L1, CXADR, CXCL16, CXCR4, CXorf65, CYB561, CYB561A3, CYB561D1, CYB5D2, CYB5R1, CYB5R4, CYB5R5, CYBA, CYBC1, CYBRD1, CYFIP1, CYFIP2, CYGB, CYP11A1,
CYP17A1, CYP1B1, CYP26A1, CYP26B1, CYP26C1, CYP2R1, CYP2W1, CYP4Z1, CYREN, CYRIB, CYTH1, CYTH2, D2HGDH, DAB1, DAB2IP, DACT1, DACT3, DAG1, DAGLB, DALRD3, DAP, DAP3, DAPK3, DARS2, DAZAP1,
DBI, DBN1, DBNDD1, DBNL, DCAF1, DCAF11, DCAF12, DCAF15, DCAF6, DCAF8, DCAKD, DCDC2B, DCLK1, DCLRE1A, DCN, DCP1A, DCTN2, DCTN4, DCUN1D4, DDAH2, DDB1, DDB2, DDHD2, DDI2, DDIAS,
DDIT3, DDR1, DDR2, DDX17, DDX19A, DDX19B, DDX23, DDX24, DDX27, DDX39A, DDX39B, DDX3X, DDX41, DDX42, DDX49, DDX51, DDX54, DDX55, DDX56, DDX6, DEAF1, DEF8, DEGS1, DELE1, DEMA1,
DENND10, DENND11, DENND1A, DENND1B, DENND1C, DENND2A, DENND2C, DENND2D, DENND3, DENND4A, DENND4B, DENND5A, DENND5B, DENND6A, DENND6B, DEPDC1, DEPDC4, DEPDC5, DEPDC7, DEPTOR, DERL3, DERPC, DES, DESI2, DET1,
DEUP1, DFFA, DFFB, DGAT1, DGAT2, DGCR2, DGCR6L, DGCR8, DGKE, DGKQ, DGKZ, DGLUCY, DGUOK, DHCR24, DHCR7, DHDDS, DHFR2, DHPS, DHRS1, DHRS11, DHRS12, DHRS7, DHRS7B, DHRSX, DHX16,
DHX30, DHX32, DHX33, DHX34, DHX37, DHX38, DHX57, DHX58, DHX9, DIABLO, DICER1, DIDO1, DIO1, DIP2A, DIP2C, DIPK1A, DIPK1B, DIRAS1, DIS3L2, DISP3, DKC1, DKK3, DKKL1, DLEU1, DLG3,
DLG4, DLG5, DLGAP3, DLGAP4, DLK2, DLL1, DLST, DLX1, DLX4, DMAC2, DMAP1, DMPK, DMRTB1, DMTF1, DMWD, DMXL1, DNA2, DNAAF1, DNAAF10, DNAAF3, DNAAF5, DNAH14, DNAH17, DNAH2, DNAI1,
DNAJA4, DNAJB4, DNAJB5, DNAJB6, DNAJC1, DNAJC10, DNAJC11, DNAJC16, DNAJC17, DNAJC18, DNAJC2, DNAJC22, DNAJC25, DNAJC25-GNG10, DNAJC7, DNAJC8, DNASE1, DNASE1L1, DNASE1L2, DNASE1L3, DNLZ, DNM1, DNM1L, DNM2, DNMT1,
DNMT3A, DNMT3B, DNPEP, DNPH1, DNTTIP2, DOC2A, DOC2B, DOCK3, DOCK4, DOCK7, DOHH, DOK3, DOK4, DOK7, DONSON, DOP1B, DOT1L, DPAGT1, DPEP3, DPF1, DPF2, DPH1, DPH5, DPH7, DPM1,
DPM2, DPM3, DPP3, DPP7, DPP8, DPP9, DPY19L2, DPYSL4, DRAP1, DRAXIN, DRC1, DRC12, DRC3, DRC4, DRC8, DRD1, DRD4, DRG1, DRG2, DROSHA, DSC3, DSG2, DSN1, DSP, DST,
DSTYK, DTNA, DTNB, DTX3L, DTYMK, DUS1L, DUS2, DUS3L, DUSP1, DUSP12, DUSP18, DUSP2, DUSP28, DUSP3, DUSP4, DUSP5, DUSP6, DUSP8, DVL1, DVL2, DVL3, DYNC1H1, DYNC1I1, DYNC1LI1, DYNC1LI2,
DYNC2I1, DYNC2I2, DYNLL1, DYNLT1, DYNLT2, DYNLT2B, DYNLT3, DYNLT5, DYRK1A, DYRK2, DYRK3, DYSF, DZANK1, DZIP1, DZIP1L, E2F4, E2F6, E4F1, EARS2, EBF3, EBF4, EBPL, ECEL1, ECHDC2, ECHDC3,
ECHS1, ECI1, ECM1, ECSIT, EDARADD, EDC4, EDDM13, EDEM1, EDF1, EDRF1, EEA1, EEF1A1, EEF1A2, EEF1AKMT2, EEF1AKMT3, EEF1D, EEF1E1, EEF1E1-BLOC1S5, EEF2, EEF2K, EEFSEC, EEIG1, EEIG2, EEPD1, EFCAB14,
EFCAB7, EFEMP2, EFHD1, EFHD2, EFL1, EFNA1, EFNA2, EFNA3, EFNA4, EFNA5, EFNB3, EFR3A, EFTUD2, EGFL7, EGFLAM, EGFR, EGLN2, EHBP1, EHBP1L1, EHD1, EHMT1, EHMT2, EIF1, EIF1AD, EIF1AX,
EIF2AK1, EIF2B2, EIF2B3, EIF2B4, EIF2D, EIF3D, EIF3G, EIF3K, EIF3L, EIF3M, EIF4A1, EIF4A3, EIF4E1B, EIF4E3, EIF4EBP1, EIF4EBP2, EIF4EBP3, EIF4ENIF1, EIF4G1, EIF4G2, EIF4G3, EIF4H, EIF5, EIF5A, ELAC2,
ELANE, ELAVL1, ELAVL3, ELF3, ELFN2, ELK4, ELL, ELL2, ELMO2, ELMOD1, ELMOD3, ELOA, ELOF1, ELOVL2, ELOVL6, ELP2, ELP5, ELP6, ELSPBP1, EMC1, EMC3, EMC6, EMC9, EMD, EME1,
EME2, EMID1, EML1, EML2, EML3, EML5, EML6, EMX1, EN2, ENAH, ENC1, ENDOV, ENGASE, ENKD1, ENO2, ENO3, ENOPH1, ENPEP, ENSA, ENTPD2, ENTR1, ENTREP3, ENY2, EP300, EPB41,
EPB41L1, EPB41L2, EPB41L4A, EPB41L5, EPHA10, EPHA6, EPHB2, EPHB4, EPHB6, EPHX1, EPHX3, EPN1, EPN3, EPPK1, EPS15L1, EPS8L1, EPS8L2, EPS8L3, ERAL1, ERAP1, ERBB2, ERBB3, ERC1, ERC2, ERCC1,
ERCC2, ERCC4, ERCC6L, ERCC8, ERF, ERFE, ERG, ERGIC1, ERI3, ERLEC1, ERMARD, ERN1, ERN2, ERO1A, ERO1B, ERV3-1, ERVK3-1, ESAM, ESCO1, ESPL1, ESPN, ESPNL, ESR1, ESRP1, ESRP2,
ESRRA, ESRRB, ESS2, ESYT1, ESYT2, ETFA, ETFB, ETFBKMT, ETFDH, ETNK2, ETV4, EVA1B, EVA1C, EVI5, EVI5L, EVL, EVPL, EWSR1, EXD3, EXO1, EXOC3, EXOC3L4, EXOC7, EXOSC1, EXOSC10,
EXOSC8, EXT1, EXT2, EXTL1, EYA2, EYA3, EZH1, EZH2, EZR, F10, F12, F3, FA2H, FAAP100, FAAP20, FAAP24, FABP3, FADS1, FADS2, FADS6, FAF2, FAHD1, FAIM, FAM107B, FAM110A,
FAM114A2, FAM117A, FAM120A, FAM120AOS, FAM124A, FAM131B, FAM13B, FAM161B, FAM162A, FAM169A, FAM174C, FAM178B, FAM180B, FAM184A, FAM193A, FAM193B, FAM20A, FAM217A, FAM217B, FAM219A, FAM219B, FAM221B, FAM222B, FAM227A, FAM229A,
FAM241B, FAM50A, FAM53A, FAM53B, FAM76A, FAM76B, FAM78A, FAM78B, FAM81A, FAM81B, FAM86C1P, FAM89A, FAM89B, FANCA, FANCD2, FANCG, FANCM, FANK1, FAR1, FARP2, FARS2, FARSA, FASN, FASTK, FASTKD1,
FASTKD3, FASTKD4, FAXC, FAXDC2, FBF1, FBH1, FBL, FBLIM1, FBLN1, FBLN2, FBP1, FBRS, FBRSL1, FBXL12, FBXL14, FBXL16, FBXL17, FBXL18, FBXL19, FBXL6, FBXL8, FBXO10, FBXO11, FBXO17, FBXO2,
FBXO27, FBXO31, FBXO41, FBXO44, FBXO6, FBXO7, FBXW5, FCGRT, FCHO1, FCHO2, FCHSD2, FCMR, FCRLB, FDXR, FECH, FEM1B, FEN1, FERMT2, FERMT3, FES, FEZ1, FFAR1, FFAR2, FGD3, FGF11,
FGF18, FGF22, FGF8, FGFR1, FGFR2, FGFR3, FGFR4, FGGY, FHAD1, FHIP1B, FHIP2B, FHL1, FHOD1, FHOD3, FIBCD1, FIGNL1, FILIP1L, FIS1, FJX1, FKBP10, FKBP11, FKBP15, FKBP1B, FKBP4, FKRP,
FLAD1, FLCN, FLII, FLNA, FLNB, FLNC, FLT1, FLT3LG, FLT4, FLVCR1, FLYWCH1, FLYWCH2, FMNL1, FMNL3, FMR1, FN1, FN3K, FNBP1, FNDC11, FNDC3B, FNDC5, FNIP2, FNTB, FOLR2, FOSL1,
FOXA1, FOXA3, FOXC1, FOXD3, FOXE1, FOXE3, FOXH1, FOXJ2, FOXJ3, FOXK1, FOXK2, FOXM1, FOXN3, FOXN4, FOXO6, FOXP1, FOXR1, FOXRED2, FOXS1, FPGS, FPGT, FRA10AC1, FRMD1, FRMD3, FRMD4B,
FRMD6, FRMD8, FRRS1, FRYL, FSCN1, FSCN3, FSD1, FSTL1, FSTL3, FSTL4, FTCD, FTH1, FTL, FTMT, FTSJ1, FUBP1, FUCA2, FUOM, FURIN, FUS, FUT4, FUT5, FUZ, FXN, FXR2,
FXYD5, FXYD6, FYN, FZD4, FZD5, FZD9, FZR1, G2E3, G3BP1, G3BP2, G6PC3, G6PD, GAA, GAB4, GABARAP, GABARAPL2, GABBR2, GABPB2, GAD1, GADD45A, GADD45B, GADD45G, GAK, GAL3ST1, GAL3ST4,
GALE, GALK1, GALNS, GALNT10, GALNT11, GALNT13, GALNT14, GALNT16, GALNT17, GALNT18, GALNT2, GALNT6, GALNT9, GALNTL5, GALP, GALR2, GAN, GANAB, GAPDHS, GAPVD1, GAR1, GAREM1, GAREM2, GARIN5A, GARRE1,
GARS1, GART, GAS2L1, GAS2L3, GAS7, GATA2, GATA3, GATA4, GATA5, GATA6, GATAD2A, GATAD2B, GATD1, GBA1, GBA2, GBX1, GCAT, GCC2, GCDH, GCFC2, GCGR, GCHFR, GCLC, GCN1, GCNA,
GCSH, GDAP1, GDF11, GDF5, GDF7, GDF9, GDI1, GDI2, GDNF, GDPD1, GDPD3, GDPD5, GDPGP1, GEMIN2, GEMIN4, GEMIN5, GEMIN6, GET1, GET4, GFAP, GFER, GFI1, GFOD1, GFPT2, GFRA1,
GFUS, GGA1, GGA2, GGA3, GGCX, GGH, GGNBP2, GGPS1, GGT1, GGT5, GHDC, GID8, GIGYF1, GIGYF2, GINS4, GIPC1, GIT1, GIT2, GJB7, GJC1, GK5, GLA, GLB1L3, GLCE, GLE1,
GLG1, GLI2, GLI4, GLIPR2, GLIS1, GLO1, GLOD4, GLRB, GLRX2, GLRX3, GLRX5, GLT8D1, GLT8D2, GLTPD2, GLUD1, GLUL, GLYCTK, GLYR1, GMEB2, GMFG, GMIP, GMPR, GNA11, GNAI1, GNAI2,
GNAI3, GNAQ, GNAS, GNAT2, GNB1, GNB1L, GNB2, GNG12, GNG4, GNG7, GNGT2, GNL3, GNMT, GNPNAT1, GNPTAB, GNPTG, GOLGA1, GOLGA3, GOLGA5, GOLGA7, GOLGA7B, GOLGA8B, GOLM1, GOLM2, GON4L,
GOT2, GP1BA, GP1BB, GPAA1, GPALPP1, GPAT4, GPATCH1, GPATCH11, GPBP1, GPBP1L1, GPC1, GPC2, GPCPD1, GPER1, GPHN, GPI, GPKOW, GPN2, GPN3, GPR137, GPR137B, GPR142, GPR146, GPR156, GPR157,
GPR160, GPR161, GPR180, GPR20, GPR27, GPR3, GPR32, GPR75, GPRASP2, GPRC5C, GPRIN2, GPS1, GPS2, GPSM1, GPSM2, GPT, GPT2, GPX4, GRAMD1A, GRAMD1B, GRAMD1C, GRAMD2A, GRAMD4, GRB10, GRB2,
GRHL1, GRHPR, GRID1, GRID2IP, GRIFIN, GRIK4, GRIN1, GRIN2B, GRIN2C, GRINA, GRIPAP1, GRK2, GRK4, GRK5, GRK6, GRM2, GRM4, GRM8, GRN, GRPEL1, GRSF1, GSAP, GSC2, GSDMD, GSE1,
GSG1, GSG1L2, GSK3A, GSK3B, GSN, GSPT1, GSTK1, GSTM3, GSTM4, GSTM5, GSTP1, GSTT4, GSTZ1, GSX1, GSX2, GTF2F1, GTF2H3, GTF3A, GTF3C1, GTF3C2, GTF3C5, GTF3C6, GTPBP1, GTPBP10, GTPBP2,
GTPBP3, GTPBP6, GUCD1, GUCY1A2, GUCY2D, GUK1, GUSB, GXYLT1, GYG1, GZF1, GZMM, H1-0, H3-3A, H3-4, H4C1, HAAO, HABP4, HACD1, HACD3, HACE1, HACL2, HADHA, HADHB, HAGH, HAGHL,
HAP1, HAPLN1, HAPLN2, HAS3, HAT1, HAUS1, HAUS3, HAUS4, HAUS6, HAUS7, HBB, HBS1L, HCFC1, HCFC2, HCN3, HCRTR1, HDAC1, HDAC10, HDAC11, HDAC2, HDAC3, HDAC5, HDGFL2, HDGFL3, HDHD3,
HDHD5, HDIP1, HDLBP, HEATR1, HEATR5B, HEBP1, HEBP2, HECA, HECTD1, HECTD3, HECTD4, HECW1, HELLS, HELZ, HELZ2, HEMK2, HERC4, HERPUD2, HES2, HES4, HES6, HEXB, HEXD, HEXIM2, HEY2,
HEYL, HGFAC, HGH1, HGS, HHAT, HHIPL1, HIBADH, HIC1, HID1, HIF1A, HIF1AN, HINT1, HINT2, HIP1, HIP1R, HIPK1, HIPK2, HIPK3, HIRA, HIVEP1, HIVEP2, HIVEP3, HJURP, HK1, HK3,
HLA-B, HLCS, HLX, HM13, HMCES, HMCN1, HMG20A, HMG20B, HMGA1, HMGCL, HMGCLL1, HMGN1, HMGN2, HMGXB4, HMOX1, HMOX2, HMX3, HNRNPA2B1, HNRNPAB, HNRNPC, HNRNPDL, HNRNPF, HNRNPH1, HNRNPL, HNRNPM,
HOMER1, HOMER3, HOMEZ, HOOK2, HOOK3, HOPX, HORMAD1, HOXA10, HOXA2, HOXA4, HOXA5, HOXA6, HOXA7, HOXB2, HOXB3, HOXC6, HOXC9, HOXD10, HOXD13, HOXD8, HOXD9, HP1BP3, HPCA, HPCAL1, HPN,
HPS1, HPS6, HRAS, HRCT1, HRH3, HROB, HS3ST2, HS3ST3A1, HS3ST6, HS6ST1, HSBP1L1, HSD11B1L, HSD11B2, HSD17B10, HSD17B14, HSD17B4, HSD17B6, HSD17B7, HSD17B8, HSF1, HSF4, HSF5, HSP90AA1, HSP90B1, HSPA12A,
HSPA14, HSPA9, HSPB1, HSPB7, HSPB8, HSPG2, HTR6, HTRA1, HTT, HUNK, HUWE1, HVCN1, HYAL1, HYAL2, HYAL3, HYLS1, HYOU1, IAH1, IBA57, ICA1, ICA1L, ICAM1, ICAM3, ICAM5, ID3,
IDH1, IDH3A, IDH3B, IDH3G, IDI1, IDUA, IER2, IER5L, IFFO1, IFFO2, IFI35, IFIT3, IFITM10, IFNGR2, IFNL4, IFRD1, IFRD2, IFT140, IFT172, IFT20, IFT25, IFT27, IFT46, IFT52, IFT54,
IFT74, IGF1R, IGF2BP1, IGF2BP3, IGFALS, IGHMBP2, IGLV2-33, IGSF11, IGSF3, IHH, IKBKB, IKBKG, IL10RA, IL10RB, IL11RA, IL12RB2, IL13, IL15RA, IL16, IL17RB, IL17RD, IL20RA, IL2RB, IL2RG, IL31RA,
IL40, IL4R, IL6R, ILDR2, ILF2, ILF3, ILKAP, IMMP2L, IMMT, IMP4, IMPA1, IMPA2, IMPDH1, INA, INAVA, INCA1, INF2, ING4, ING5, INHA, INHBC, INKA1, INKA2, INO80B, INO80C,
INO80E, INPP1, INPP5A, INPP5B, INPP5F, INPP5K, INPPL1, INSIG1, INSM1, INSR, INSRR, INTS1, INTS11, INTS12, INTS13, INTS15, INTS2, INTS3, INTS5, INTS7, INTS8, IP6K2, IPO13, IPO5, IPO7,
IPO9, IPPK, IQANK1, IQCC, IQCH, IQCK, IQCN, IQGAP1, IQGAP2, IQSEC1, IQSEC3, IRAK1, IRAK3, IREB2, IRF2BP1, IRF2BP2, IRF3, IRF5, IRGM, IRS1, IRX3, IRX4, ISCA1, ISG15, ISOC1,
ISOC2, IST1, ISYNA1, ITGA2B, ITGA3, ITGAE, ITGAL, ITGB1BP1, ITGB2, ITGB3, ITGB3BP, ITGB4, ITGB7, ITGB8, ITIH4, ITM2B, ITM2C, ITPA, ITPK1, ITPKA, ITPKB, ITPKC, ITPRIPL2, ITSN1, IZUMO2,
IZUMO4, JADE2, JADE3, JAG1, JAG2, JAK3, JCHAIN, JDP2, JKAMP, JMJD1C, JMJD4, JMJD6, JMJD8, JOSD1, JPT1, JRK, JSRP1, JUN, JUND, JUP, KANK2, KANK3, KANK4, KANSL1, KANSL2,
KASH5, KAT14, KAT2A, KAT7, KATNA1, KATNAL1, KATNB1, KAZALD1, KAZN, KBTBD2, KCNA3, KCNAB2, KCNAB3, KCNC1, KCNC3, KCNC4, KCND1, KCND3, KCNG1, KCNH1, KCNH2, KCNH4, KCNH5, KCNH6, KCNIP1,
KCNIP2, KCNJ10, KCNJ11, KCNJ12, KCNJ14, KCNJ4, KCNJ5, KCNK1, KCNK13, KCNK4, KCNK9, KCNMA1, KCNN1, KCNN2, KCNN4, KCNQ1, KCNQ2, KCNQ4, KCNQ5, KCNS2, KCP, KCTD1, KCTD11, KCTD13, KCTD15,
KCTD19, KCTD2, KCTD20, KCTD5, KCTD6, KCTD7, KDELR1, KDELR2, KDM1B, KDM2A, KDM2B, KDM3B, KDM4B, KDM4C, KDM5B, KDM5C, KDM6A, KDM6B, KDM7A, KDSR, KEAP1, KEL, KHDC4, KHDRBS1, KHNYN,
KHSRP, KIAA0930, KIAA1328, KIAA1614, KIAA1671, KIAA2013, KIF14, KIF16B, KIF17, KIF18B, KIF1A, KIF1B, KIF1C, KIF21A, KIF21B, KIF22, KIF23, KIF27, KIF2C, KIF3A, KIF3C, KIF7, KIFBP, KIFC1, KIFC2,
KIFC3, KISS1R, KIT, KLC1, KLC2, KLC3, KLC4, KLF10, KLF13, KLF16, KLF4, KLF5, KLF7, KLHDC2, KLHDC4, KLHDC8A, KLHDC9, KLHL11, KLHL14, KLHL15, KLHL17, KLHL23, KLHL26, KLHL27, KLHL29,
KLHL35, KLHL36, KLHL42, KLK5, KLK6, KLRG1, KLRG2, KMT2B, KMT2C, KMT5A, KMT5C, KNDC1, KNOP1, KNSTRN, KNTC1, KPNA2, KPNA4, KPNA6, KPNB1, KRABD3, KREMEN1, KREMEN2, KRI1, KRT16, KRT17,
KRT18, KRT7, KRTAP10-6, KRTDAP, KSR1, KSR2, KXD1, L1CAM, L3MBTL1, L3MBTL2, LACC1, LAD1, LAMA3, LAMA5, LAMB1, LAMB2, LAMC1, LAMP1, LAMTOR2, LAMTOR4, LAMTOR5, LAP3, LARGE1, LARGE2, LARP1,
LARP1B, LARP4, LARP4B, LARP6, LARP7, LARS2, LAT, LAT2, LATS1, LBHD1, LBR, LBX1, LCA5L, LCAT, LCE3A, LCMT1, LCN10, LCN12, LCN15, LCN8, LCOR, LCORL, LDB1, LDB3, LDHA,
LDLR, LDLRAD2, LDLRAD3, LDLRAP1, LECT2, LEFTY2, LEMD1, LENG8, LEPR, LEPROT, LEPROTL1, LETM1, LETM2, LETMD1, LFNG, LGALS1, LGALS2, LGALS3, LGALS3BP, LGALS9, LGALSL, LGI2, LGI3, LGR4, LGR6,
LHFPL2, LHFPL3, LHFPL7, LHPP, LHX1, LHX2, LHX3, LHX4, LHX6, LIFR, LIG1, LILRB3, LIMA1, LIMD1, LIMD2, LIME1, LIMK1, LIMK2, LIMS2, LIN28B, LIN37, LIN9, LINGO1, LIPE, LIPG,
LIPH, LKAAEAR1, LLGL2, LMAN1L, LMAN2, LMBR1, LMBR1L, LMBRD2, LMF1, LMF2, LMLN, LMNA, LMNB2, LMNTD2, LMO1, LMO7, LMTK1, LNP1, LOC400499, LONP1, LONRF2, LOXL4, LPAR2, LPCAT3, LPGAT1,
LRBA, LRCH4, LRCOL1, LRFN3, LRFN4, LRFN5, LRIG2, LRP1, LRP10, LRP11, LRP12, LRP2, LRP3, LRP5, LRP5L, LRR1, LRRC14, LRRC2, LRRC24, LRRC27, LRRC28, LRRC36, LRRC37A3, LRRC37B, LRRC4,
LRRC41, LRRC42, LRRC43, LRRC45, LRRC56, LRRC59, LRRC61, LRRC71, LRRC74B, LRRC75A, LRRC75B, LRRC8D, LRRC8E, LRRFIP1, LRRFIP2, LRRIQ3, LRRK1, LRTOMT, LRWD1, LSG1, LSM12, LSM14A, LSM14B, LSM3, LSM7,
LSS, LTAP1, LTB4R, LTBP2, LTBP3, LTBP4, LTBR, LTC4S, LTN1, LTO1, LUC7L3, LURAP1, LY6D, LY6E, LY6G5C, LY6K, LY75, LYG1, LYL1, LYNX1, LYPD6, LYPLA1, LYPLA2, LYRM4, LYST,
LYZ, LZIC, LZTFL1, LZTR1, LZTS2, LZTS3, M6PR, MAB21L4, MACF1, MACROD1, MACROH2A1, MAD1L1, MAD2L2, MADCAM1, MADD, MAF1, MAFB, MAFF, MAFG, MAFK, MAGI3, MAJIN, MALSU1, MAMDC4, MAML1,
MAMLD1, MAMSTR, MAN1A1, MAN1A2, MAN1B1, MAN1C1, MAN2A2, MAN2B1, MAN2C1, MANEAL, MANF, MAOB, MAP1LC3B, MAP1S, MAP2, MAP2K2, MAP2K3, MAP2K5, MAP2K6, MAP2K7, MAP3K10, MAP3K11, MAP3K12, MAP3K15, MAP3K2,
MAP3K20, MAP3K21, MAP3K3, MAP3K4, MAP3K5, MAP3K7CL, MAP3K9, MAP4, MAP4K2, MAP7D1, MAP7D2, MAP7D3, MAPK1, MAPK12, MAPK15, MAPK3, MAPK8, MAPK8IP1, MAPK8IP3, MAPK9, MAPKAP1, MAPKAPK2, MAPKAPK3, MAPKAPK5, MAPKBP1,
MAPRE1, MAPRE3, MAPT, MARCHF10, MARCHF3, MARCHF5, MARCHF7, MARK3, MARK4, MARS1, MARVELD1, MARVELD2, MAS1, MAST1, MAST3, MAT2B, MATCAP1, MATK, MATN2, MATR3, MAU2, MAZ, MBD3, MBD6, MBLAC1,
MBLAC2, MBNL3, MBOAT1, MBOAT7, MBP, MBTD1, MBTPS1, MC1R, MCAM, MCAT, MCCC1, MCCC2, MCF2L, MCL1, MCM10, MCM2, MCM3AP, MCM4, MCM5, MCM6, MCM7, MCM9, MCOLN1, MCOLN3, MCRIP2,
MCTP1, MCTS1, MDC1, MDFIC, MDGA1, MDGA2, MDK, MEAF6, MEAK7, MECP2, MECR, MED1, MED11, MED13, MED15, MED16, MED17, MED18, MED23, MED24, MED25, MED26, MED28, MEF2B, MEF2C,
MEF2D, MEGF11, MEGF6, MEGF8, MEGF9, MEIOC, MEIS3, MELK, MELTF, MEMO1, MERTK, MESP1, MEST, MET, METRN, METRNL, METTL1, METTL21A, METTL23, METTL24, METTL25B, METTL3, MEX3A, MFAP1, MFGE8,
MFNG, MFSD11, MFSD12, MFSD2A, MFSD2B, MFSD6L, MFSD8, MGARP, MGAT1, MGAT3, MGAT4B, MGAT5, MGAT5B, MGLL, MGME1, MGST1, MGST3, MIA, MIB1, MIB2, MICAL3, MICALL1, MICALL2, MICU1, MID2,
MIDEAS, MIDN, MIEF1, MIEF2, MIEN1, MIER1, MIF, MIF4GD, MIGA1, MIGA2, MIMS2, MINDY1, MINK1, MIOX, MIR9-1HG, MISP3, MITD1, MIX23, MIXL1, MKKS, MKNK1, MKNK2, MKRN1, MLC1, MLH3
